GO term: TOR signaling
Species: Xenopus tropicalis
Database: Gene Ontology annotations
Description: The series of molecular signals mediated by TOR (Target of rapamycin) proteins, members of the phosphoinositide (PI) 3-kinase related kinase (PIKK) family that act as serine/threonine kinases in response to nutrient availability or growth factors.
Identifier: GO:0031929
Synonyms: target of rapamycin signaling pathway; target of rapamycin signalling pathway; TOR signal transduction; TOR signaling pathway; TOR signalling pathway
Parent terms: is a intracellular signal transduction
Child terms with annotated genes: TORC1 signaling (9); TORC2 signaling (5)
Aspect: biological process
Evidence codes: IBA biological aspect of ancestor; IEA electronic annotation

Genes annotated directly (3):
- mlst8 (MTOR associated protein, LST8 homolog): acts upstream of or within, IEA | involved in, IBA
- rictor (RPTOR independent companion of MTOR, complex 2): acts upstream of or within, IEA
- rptor (regulatory associated protein of MTOR, complex 1): acts upstream of or within, IEA

Genes annotated directly: involved in, IBA (4):
- eva1a (eva-1 homolog A)
- igbp1 (immunoglobulin (CD79A) binding protein 1)
- meak7 (MTOR associated protein, eak-7 homolog)
- tiprl (TOR signaling pathway regulator)

Further genes annotated to more specific terms (12):
- LOC105948302
- mapkap1 (MAPK associated protein 1)
- mtor (mechanistic target of rapamycin kinase)
- prr5 (proline rich 5)
- prr5l (proline rich 5 like)
- rps6ka1 (ribosomal protein S6 kinase A1)
- rps6ka2 (ribosomal protein S6 kinase A2)
- rps6ka3 (ribosomal protein S6 kinase A3)
- rps6ka4 (ribosomal protein S6 kinase, 90kDa, polypeptide 4)
- rps6ka6 (ribosomal protein S6 kinase A6)
- rps6kb1 (ribosomal protein S6 kinase B1)
- syap1 (synapse associated protein 1)
